Organism: Homo sapiens
Source: Enrichr library BioPlex 2017
Set type: proteins that physically interact with the named protein or belong to its complex
Resource: http://bioplex.hms.harvard.edu/

Genes (20):
- BPIFB1 (BPI fold containing family B member 1)
- IGKC (immunoglobulin kappa constant)
- IGHA2 (immunoglobulin heavy constant alpha 2 (A2m marker))
- IGHA1 (immunoglobulin heavy constant alpha 1)
- LCN1 (lipocalin 1)
- MUC5B (mucin 5B, oligomeric mucus/gel-forming)
- LYZ (lysozyme)
- PRR4 (proline rich 4)
- SCGB2A1 (secretoglobin family 2A member 1)
- CST4 (cystatin S)
- LACRT (lacritin)
- CST1 (cystatin SN)
- LTF (lactotransferrin)
- MUC5AC (mucin 5AC, oligomeric mucus/gel-forming)
- JCHAIN (joining chain of multimeric IgA and IgM)
- PIGR (polymeric immunoglobulin receptor)
- SCGB1D1 (secretoglobin family 1D member 1)
- DMBT1 (deleted in malignant brain tumors 1)
- BPIFA1 (BPI fold containing family A member 1)
- ZG16B (zymogen granule protein 16B)

Gene list: HBM
